Organism: Rattus norvegicus
Source: Rat Genome Database disease ontology annotations
Evidence codes: ISO sequence orthology; ISS sequence or structural similarity

Genes annotated directly (1):
- Cfap43 (cilia and flagella associated protein 43): ISO from OMIM; ISO from ClinVar PMID:25741868; ISS from MouseDO

Disease: spermatogenic failure 19
A spermatogenic failure that is characterized by autosomal recessive inheritance of sperm flagellar morphological abnormalities that has material basis in mutation in the CFAP43 gene on chromosome 10q25.
Identifier: DOID:0070170
Synonyms: SPGF19
Parent terms: is a autosomal recessive disease; is a spermatogenic failure
